# endochorion

Organism: Drosophila melanogaster
Source: FlyBase phenotype annotations (phenotypic class, or the anatomical structure affected)

One of the outer layers that envelops the oocyte and forms part of the eggshell. It surrounds the inner chorionic layer and is in turn enveloped by the exochorion. The endochorion is composed of a thin floor (or inner endochorion), and a continuous domed roof (or outer endochorion). The floor and roof are connected by vertical pillars. The outer surface of the roof shows protrusions organized in a regular roof network.

Genes whose perturbation gives this phenotype (28):
- SRPK (SR Protein Kinase): SRPK<PL63> PMID:1905300
- CG33223 (uncharacterized protein): dec2<1> PMID:11819114
- fs(1)de1 (female sterile (1) defective eggs 1): fs(1)de1<b> PMID:2503424; fs(1)de1<a> PMID:2503424; fs(1)de1<g> PMID:2503424; 1 more
- fs(1)ne12 (female sterile (1) no eggs 12): fs(1)ne12<a> PMID:2503424
- fs(1)de2 (female sterile (1) defective eggs 2): fs(1)de2<b> PMID:2503424
- fs(1)ne3 (female sterile (1) no eggs 3): fs(1)ne3<a> PMID:2503424; fs(1)ne3<a> PMID:2499437
- fs(1)de3 (female sterile (1) defective eggs 3): fs(1)de3<a> PMID:2503424
- fs(1)de17 (female sterile (1) defective eggs 17): fs(1)de17<a> PMID:2499437; fs(1)de17<a> PMID:2503424
- dec (defective chorion): dec<29> PMID:12648483
- fs(1)de5 (female sterile (1) defective eggs 5): fs(1)de5<a> PMID:2503424
- fs(1)ne13 (female sterile (1) no eggs 13): fs(1)ne13<a> PMID:2503424
- fs(1)de15 (female sterile (1) defective eggs 15): fs(1)de15<a> PMID:2503424
- fs(1)de16 (female sterile (1) defective eggs 16): fs(1)de16<a> PMID:2503424
- fs(1)de6 (female sterile (1) defective eggs 6): fs(1)de6<a> PMID:2503424
- Vm26Ab (Vitelline membrane 26Ab): Vm26Ab<QJ42> PMID:18514182
- fs(1)de14 (female sterile (1) defective eggs 14): fs(1)de14<a> PMID:2503424
- Fs(2)Ugr (Female sterile (2) Ugra): Fs(2)Ugr<1>
- Femcoat (femcoat): Femcoat<RNAi.hs.cKa> PMID:11744369
- fs(1)ne8 (female sterile (1) no eggs 8): fs(1)ne8<a> PMID:2499437; fs(1)ne8<a> PMID:2503424
- fs(1)de13 (female sterile (1) defective eggs 13): fs(1)de13<a> PMID:2503424
- fs(1)ne2 (female sterile (1) no eggs 2): fs(1)ne2<a> PMID:2503424; fs(1)ne2<b> PMID:2503424
- fs(1)ne4 (female sterile (1) no eggs 4): fs(1)ne4<b> PMID:2503424; fs(1)ne4<a> PMID:2499437; fs(1)ne4<a> PMID:2503424
- fs(1)ne10 (female sterile (1) no eggs 10): fs(1)ne10<a> PMID:2503424
- fs(1)ne1 (female sterile (1) no eggs 1): fs(1)ne1<a> PMID:2503424; fs(1)ne1<f> PMID:2503424; fs(1)ne1<d> PMID:2503424; 2 more
- fs(1)de9 (female sterile (1) defective eggs 9): fs(1)de9<a> PMID:2503424
- fs(1)ne9 (female sterile (1) no eggs 9): fs(1)ne9<a> PMID:2503424
- br (broad): br<npr-fs> PMID:2503424
- fs(1)de4 (female sterile (1) defective eggs 4): fs(1)de4<a> PMID:2503424

Identifier: FBbt:00000040
Parent terms: is a chorionic layer
